# histidyl-tRNA aminoacylation

Organism: Mus musculus
Source: Gene Ontology annotations
Aspect: biological process
Evidence codes: IBA biological aspect of ancestor; IEA electronic annotation; ISO sequence orthology; ISS sequence or structural similarity

The process of coupling histidine to histidyl-tRNA, catalyzed by histidyl-tRNA synthetase. The histidyl-tRNA synthetase is a class-II synthetase. The activated amino acid is transferred to the 3''-OH group of a histidine-accetping tRNA.

Genes annotated directly (2):
- Hars1 (histidyl-tRNA synthetase 1): involved in, IEA; ISS; IBA; ISO
- Hars2 (histidyl-tRNA synthetase 2): involved in, IEA; IBA

Identifier: GO:0006427
Parent terms: is a tRNA aminoacylation for protein translation
